NONMMUG020641
Mus musculus, miEAA, NPInter mature

microRNAs (2):
mmu-miR-491-5p, mmu-miR-7003-5p
